Compound: AZD7545
Species: Homo sapiens
Database: Probes & Drugs

Targets (4):
- PDK4 (pyruvate dehydrogenase kinase 4): cellular pActivity 6.27
- PDK1 (pyruvate dehydrogenase kinase 1): inhibitor; biochemical pActivity 7.43; cellular pActivity 7.44
- PDK3 (pyruvate dehydrogenase kinase 3): cellular pActivity 6.92
- PDK2 (pyruvate dehydrogenase kinase 2): inhibitor; biochemical pActivity 8.19; cellular pActivity 7.13
